Organism: Drosophila melanogaster
Source: Gene Ontology annotations
Aspect: cellular component
Further genes annotated only to more specific terms: 307
Evidence codes: IEA electronic annotation

Genes annotated directly (2):
- CaMKII (Calcium/calmodulin-dependent protein kinase II): located in, IEA
- mys (myospheroid): located in, IEA

GO term: somatodendritic compartment
The region of a neuron that includes the cell body (cell soma) and dendrite(s), but excludes the axon.
Identifier: GO:0036477
Parent terms: is a cellular anatomical structure
Child terms with annotated genes: neuronal cell body (177); dendritic tree (224)
